Organism: Homo sapiens
Source: Gene Ontology annotations
Aspect: biological process
Evidence codes: IEA electronic annotation; IMP mutant phenotype; ISS sequence or structural similarity

Genes annotated directly (2):
- GSN (gelsolin): involved in, IMP PMID:19549824
- MYOG (myogenin): involved in, ISS; IEA

Further genes annotated to more specific terms (5):
- MSTN (myostatin)
- ACTN3 (actinin alpha 3)
- CFLAR (CASP8 and FADD like apoptosis regulator)
- ASB2 (ankyrin repeat and SOCS box containing 2)
- TRIM63 (tripartite motif containing 63)

GO term: striated muscle atrophy
A process, occurring in striated muscle, that is characterized by a decrease in protein content, fiber diameter, force production and fatigue resistance in response to different conditions such as starvation, aging and disuse.
Identifier: GO:0014891
Parent terms: is a striated muscle adaptation; is a muscle atrophy
Child terms with annotated genes: skeletal muscle atrophy (5)
